Organism: Homo sapiens
Source: Harmonizome dataset Sanger Dependency Map Cancer Cell Line Proteomics
Set type: cell line
Association: gene-cell line associations by differential expression of genes across cell lines
Measurement: protein expression by mass spectrometry

Higher abundance (100):
AAAS, ABCB10, ABCC1, ACSL3, ALG1, ALPG, ANO1, ARL6IP1, ATAD3A, ATL3, ATP2B3, ATP2B4, BCL2L1, CAPN7, CAV1, CCSER2, CD55, CDH5, CERS2, COX7A2L, CYB5R3, CYP2S1, DHODH, DNAJC11, DNASE1L1,
DPM1, ECE1, EFNB1, ELOVL1, EMC1, EMD, GHITM, GNA11, HCCS, HM13, HRAS, HS1BP3, IGSF1, KRT1, KRT9, LCLAT1, LDLR, LNPEP, LPCAT4, LRRC8A, MGST2, MRPL21, MRPL22, MRPL37, MRPS15,
MTMR11, MTX1, MYOF, NHERF2, OXA1L, PABPC3, PABPC4, PARVB, PCDH1, PLXNA2, POLR3K, PROCR, PTPN1, RAB14, RP2, RPL15, RPL27, RPL3, RPL35A, RPL4, RPL6, RPL7A, RPS11, RPS15A, RPS24,
RPS9, SAMM50, SAR1B, SHROOM3, SLC25A22, SLC25A5, SLC25A6, SLC29A1, SLC52A2, STAU1, SYPL1, TM9SF4, TMCO1, TOMM22, TOMM5, UGT1A10, UQCR10, UQCRC1, UQCRC2, VAMP3, VDAC3, VPS45, WDFY1, WLS, ZNF248

Lower abundance (97):
- GTF2A2 (general transcription factor IIA subunit 2)
- LOC646034
- DPF2 (double PHD fingers 2)
- ASH2L (ASH2 like, histone lysine methyltransferase complex subunit)
- SAE1 (SUMO1 activating enzyme subunit 1)
- ASAP1 (ArfGAP with SH3 domain, ankyrin repeat and PH domain 1)
- PPP1R8 (protein phosphatase 1 regulatory subunit 8)
- NEDD8 (NEDD8 ubiquitin like modifier)
- MRI1 (methylthioribose-1-phosphate isomerase 1)
- C11orf58 (chromosome 11 open reading frame 58)
- TSEN34 (tRNA splicing endonuclease subunit 34)
- CCS (copper chaperone for superoxide dismutase)
- TRAPPC1 (trafficking protein particle complex subunit 1)
- APRT (adenine phosphoribosyltransferase)
- UBR7 (ubiquitin protein ligase E3 component n-recognin 7)
- COG5 (component of oligomeric golgi complex 5)
- MTPN (myotrophin)
- EP400 (E1A binding protein p400)
- ZNF362 (zinc finger protein 362)
- MGMT (O-6-methylguanine-DNA methyltransferase)
- CHD2 (chromodomain helicase DNA binding protein 2)
- MIR3910-2 (microRNA 3910-2)
- URI1 (URI1 prefoldin like chaperone)
- SPTBN2 (spectrin beta, non-erythrocytic 2)
- MBNL1 (muscleblind like splicing regulator 1)
- RANBP3 (RAN binding protein 3)
- TSPAN6 (tetraspanin 6)
- CENPE (centromere protein E)
- THOC5 (THO complex subunit 5)
- GLO1 (glyoxalase I)
- WWP2 (WW domain containing E3 ubiquitin protein ligase 2)
- PABPC1 (poly(A) binding protein cytoplasmic 1)
- CHD8 (chromodomain helicase DNA binding protein 8)
- CLPP (caseinolytic mitochondrial matrix peptidase proteolytic subunit)
- PACS1 (phosphofurin acidic cluster sorting protein 1)
- SYVN1 (synoviolin 1)
- C9orf78 (chromosome 9 open reading frame 78)
- NSF (N-ethylmaleimide sensitive factor, vesicle fusing ATPase)
- DNHD1 (dynein heavy chain domain 1)
- BRK1 (BRICK1 subunit of SCAR/WAVE actin nucleating complex)
- KIN (Kin17 DNA and RNA binding protein)
- EHHADH (enoyl-CoA hydratase and 3-hydroxyacyl CoA dehydrogenase)
- DIABLO (diablo IAP-binding mitochondrial protein)
- PPWD1 (peptidylprolyl isomerase domain and WD repeat containing 1)
- PALS1 (protein associated with LIN7 1, MAGUK p55 family member)
- ACAT2 (acetyl-CoA acetyltransferase 2)
- KRT76 (keratin 76)
- PRR3 (proline rich 3)
- TAF9B (TATA-box binding protein associated factor 9b)
- SMAP1 (small ArfGAP 1)
- RPAP3 (RNA polymerase II associated protein 3)
- SCOC (short coiled-coil protein)
- RXRB (retinoid X receptor beta)
- RNMT (RNA guanine-7 methyltransferase)
- C11orf68 (chromosome 11 open reading frame 68)
- KANK1 (KN motif and ankyrin repeat domains 1)
- CEP55 (centrosomal protein 55)
- PRPF31 (pre-mRNA processing factor 31)
- LSM2 (LSM2 homolog, U6 small nuclear RNA and mRNA degradation associated)
- ARMCX4 (armadillo repeat containing X-linked 4)
- SF3A3 (splicing factor 3a subunit 3)
- ADD1 (adducin 1)
- MED20 (mediator complex subunit 20)
- THOC1 (THO complex subunit 1)
- SEC23IP (SEC23 interacting protein)
- GTF3C3 (general transcription factor IIIC subunit 3)
- LSM8 (LSM8 homolog, U6 small nuclear RNA associated)
- ARL3 (ARF like GTPase 3)
- SF3A1 (splicing factor 3a subunit 1)
- MAD2L1 (mitotic arrest deficient 2 like 1)
- PTPRS (protein tyrosine phosphatase receptor type S)
- ANP32E (acidic nuclear phosphoprotein 32 family member E)
- LOC101928572 (uncharacterized LOC101928572)
- DYNLT1 (dynein light chain Tctex-type 1)
- PEA15 (proliferation and apoptosis adaptor protein 15)
- GTF2F2 (general transcription factor IIF subunit 2)
- FNBP4 (formin binding protein 4)
- ASB6 (ankyrin repeat and SOCS box containing 6)
- DNM1P26 (dynamin 1 pseudogene 26)
- CCDC22 (CCC complex scaffolding subunit CCDC22)
- HESX1 (HESX homeobox 1)
- GLRX5 (glutaredoxin 5)
- ENSA (endosulfine alpha)
- SCG2 (secretogranin II)
- RIF1 (replication timing regulatory factor 1)
- IRS1 (insulin receptor substrate 1)
- APEH (acylaminoacyl-peptide hydrolase)
- CLP1 (cleavage factor polyribonucleotide kinase subunit 1)
- UBQLN4 (ubiquilin 4)
- RPTOR (regulatory associated protein of MTOR complex 1)
- TTC4 (tetratricopeptide repeat domain 4)
- PIKFYVE (phosphoinositide kinase, FYVE-type zinc finger containing)
- ISY1 (ISY1 spliceosome associated protein)
- COL1A1 (collagen type I alpha 1 chain)
- AK4 (adenylate kinase 4)
- RAB3GAP1 (RAB3 GTPase activating protein catalytic subunit 1)
- ARMC6 (armadillo repeat containing 6)

Gene set: Hs-766T
cell line derived from Pancreatic Carcinoma Metastasis (Cell Model Passports, SIDM00664)
Link: https://cellmodelpassports.sanger.ac.uk/passports/SIDM00664
